Organism: Homo sapiens
Source: ChEA3 tissue library, lung
Content: genes co-expressed with the factor in samples of this tissue

Co-expressed genes (300):
ERVW-1 CCDC144A FRK NEDD4 CCDC125 POTEC FAM241A NOPCHAP1 CFAP69 CCDC169 IGFL4 KPNA5 PCDHA4 UNC80 OPHN1 FSIP2 WDPCP ATP9B FAM228B ZNF471 B4GALNT2 INTU AL023806.1 NXNL2 SULT1B1
TMEM45A GADL1 CECR7 CLN5 ACSM2A MIPOL1 CYP46A1 ZSCAN30 TMEM212 MYLK3 AP002962.1 CYSLTR1 CYB5R4 MYORG ZNF670-ZNF695 KIAA1328 MORC4 LCLAT1 HTN1 BLOC1S6 FTO ACOT11 C4BPB INO80C ALG11
ZC3H11D CCDC122 AKR1B15 ORC4 TBC1D32 TMEM182 STK33 ZNF519 ADAM32 ZNF280D FBXO15 ASB3 CAPS2 RDH16 EYS FAM47E MTRFR KCNB1 TEX9 L2HGDH RP11-749H20.3 SRD5A1 ZNF37BP WTIP EFCAB3
SLC22A25 ABCC9 CYB5R5 ODF2L DPY19L2P2 ANKRD20A3P PPIP5K2 APOL4 ZNF480 ADAMTSL3 RPAP2 HTRA4 SPATA6L LDHAL6CP TBC1D8B AC008072.1 SHPRH RP11-308D16.2 SPTLC3 CFAP54 EPPIN SHISA9 EFCAB6 RP11-9J18.1 DYNAP
GSG1 PGBD2 RASEF RP11-536C10.3 PGM5P2 PATE4 RP1-76C18.1 STK3 HERC2P8 HERC2P4 CYP3A5 FGF13 RP11-10O17.1 HERC2P5 DNM1P51 CES3 ZNF562 ZNF445 LINC02898 SHC4 ANKRD20A8P GLIPR1L2 UTS2B CHP2 DDHD1
RP11-153M7.3 TECRL TTC34 SLC38A9 C4orf36 MED9 ATP10B PARP15 TCTN1 MAB21L3 HTN3 C2CD3 RP11-47I22.4 NFX1 ASPA RP11-307A17.2 SCART1 XKR9 C15orf40 METTL21A PACRGL RP11-526A4.1 REDIC1 REXO1L1P RP11-74M13.4
CCDC30 CCDC90B PUS7L ZNF493 OR4A14P LRRTM4 UGT8 HELB BBS5 DELEC1 SKINT1L RP11-402K9.1 REV3L MGAT4C CT476828.20 MCF2L2 EPB41L4A TEX35 CT476828.21 CT476828.5 RGMA USP33 SLC35E3 CRYBB2P1 GNRHR2
ATXN3 NEGR1 KLHL33 ADH4 RPS6KA5 KATNAL2 ABCA9 DNAJC10 SPP2 FAM221A TIGD1 SMAD2 SCD5 GYG2P1 ASTN2 SLCO1A2 FOXD4L5 RP5-1063M23.3 TPH2 SFT2D2 DUX4L19 UGGT2 SERPINA10 PDZD9 AC009299.4
TBC1D29P CACNB4 USH2A RP11-484L7.2 CCDC144BP HLA-L ZNF788P TTC7B MTCO1P1 SPINK9 RP11-192H23.4 NIBAN3 ROCK1P1 PEAK1 CTD-2554C21.2 FAM120C GRIN2B MROH7 CCDC148 RAD51D TBCK GTF2IP13 ASB4 RP11-726G1.1 PKD1L2
RP11-432M8.5 FER ZKSCAN3 USP6 AC008565.1 RP11-646I6.3 ZNF429 RP1L1 COL28A1 DUX4L26 GOLGA8J GALR1 ZNF37A MTO1 TCAF2 ALPK1 SULT1C5P NME7 RP5-1000K24.2 RPL3L GOLGA8F PCSK5 DNTTIP2 TOGARAM2 CDC27P1
BX004987.1 STARD8 RGSL1 ABHD12B OR11A1 RP11-203I2.2 USP17L11 SLC14A2 RP11-15J10.8 ZNF705G KCNV1 ZDHHC15 AC073333.1 HHLA1 KIR3DX1 ZNF224 FAM135B PDE6A KIAA2012 SZT2 NAV3 SCRN3 FGGY AL136097.1 TPTEP1
LINC00680 AGO3 CHMP1B2P FERRY3 DNAH8 CDH8 NQO2 ZNF124 ACSM2B LRTM3 TMEM106B CPN2 KCNE4 SYCP1 SLC22A20P OPRM1 TMEM192 BCAS3 DPY19L2P1 ERVFRD-1 CEP43 ANKLE1 ZNF793 RILPL1 TTL

Transcription factor: ZNF780A (zinc finger protein 780A)
